Organism: Drosophila melanogaster
Source: Gene Ontology annotations
Aspect: biological process
Evidence codes: IDA direct assay; IMP mutant phenotype; ISS sequence or structural similarity

Genes annotated directly (9):
- ppk16 (pickpocket 16): involved in, IMP PMID:23973209
- GluRIIA (Glutamate receptor IIA): involved in, IDA PMID:20554858; IMP PMID:21145002
- ppk11 (pickpocket 11): involved in, IMP PMID:23973209
- gsb (gooseberry): involved in, IDA PMID:20554858
- Shab (Shaker cognate b): involved in, IMP PMID:16763031
- Dg (Dystroglycan): involved in, IMP PMID:18385336
- Sh (Shaker): involved in, IMP PMID:16763031
- Rab3-GAP (Rab3 GTPase activating protein): involved in, IMP PMID:23973209
- rt (rotated abdomen): involved in, IMP PMID:18385336

Genes annotated directly: involved in, ISS (7):
- CG11155 (uncharacterized protein)
- clumsy (clumsy)
- Ekar (Eye-enriched kainate receptor)
- GluRIIB (Glutamate receptor IIB)
- GluRIIE (Glutamate receptor IIE)
- Grik (grik)
- KaiR1D (Kainate-type ionotropic glutamate receptor subunit 1D)

GO term: regulation of synaptic activity
Any process that modulates the frequency, rate or extent of synaptic activity, the controlled release of neurotransmitters into the synaptic cleft and their subsequent detection by a postsynaptic cell.
Identifier: GO:0060025
Parent terms: is a modulation of chemical synaptic transmission; part of regulation of synapse structure or activity
